# Hidradenitis Suppurativa

Organism: Homo sapiens
Source: Enrichr library GeDiPNet 2023
Set type: genes associated with a disease
Resource: http://gedipnet.bicnirrh.res.in/

Genes (10):
- HYOU1 (hypoxia up-regulated 1)
- GJB2 (gap junction protein beta 2)
- KDF1 (keratinocyte differentiation factor 1)
- MEFV (MEFV innate immunity regulator, pyrin)
- PSENEN (presenilin enhancer, gamma-secretase subunit)
- PSTPIP1 (proline-serine-threonine phosphatase interacting protein 1)
- NOD2 (nucleotide binding oligomerization domain containing 2)
- NCSTN (nicastrin)
- PSEN1 (presenilin 1)
- NLRP3 (NLR family pyrin domain containing 3)
